Organism: Homo sapiens
Source: miEAA, miRTarBase mature

microRNAs (50):
- hsa-miR-122-5p
- hsa-miR-124-3p
- hsa-miR-146b-5p
- hsa-miR-15a-5p
- hsa-miR-15b-5p
- hsa-miR-16-5p
- hsa-miR-195-5p
- hsa-miR-2054
- hsa-miR-20b-5p
- hsa-miR-221-3p
- hsa-miR-222-3p
- hsa-miR-223-5p
- hsa-miR-297
- hsa-miR-29a-3p
- hsa-miR-29b-1-5p
- hsa-miR-29b-3p
- hsa-miR-29c-3p
- hsa-miR-361-5p
- hsa-miR-374a-3p
- hsa-miR-3976
- hsa-miR-424-5p
- hsa-miR-4524a-5p
- hsa-miR-4524b-5p
- hsa-miR-4725-5p
- hsa-miR-4781-3p
- hsa-miR-4793-5p
- hsa-miR-497-5p
- hsa-miR-503-5p
- hsa-miR-5196-3p
- hsa-miR-519d-3p
- hsa-miR-520g-3p
- hsa-miR-520h
- hsa-miR-545-3p
- hsa-miR-548an
- hsa-miR-552-5p
- hsa-miR-5582-5p
- hsa-miR-567
- hsa-miR-569
- hsa-miR-595
- hsa-miR-6072
- hsa-miR-6134
- hsa-miR-646
- hsa-miR-6758-5p
- hsa-miR-6838-5p
- hsa-miR-6856-5p
- hsa-miR-6891-3p
- hsa-miR-7-5p
- hsa-miR-708-3p
- hsa-miR-7854-3p
- hsa-miR-873-5p

microRNA set: AKT3
